Optic neuropathy anterior ischemic
Homo sapiens, Enrichr library Rare Diseases GeneRIF Gene Lists

Set type: genes associated with a disease
Resource: https://www.ncbi.nlm.nih.gov/gene/about-generif

Genes (15):
- F5 (coagulation factor V)
- GP1BA (glycoprotein Ib platelet subunit alpha)
- ITGB3 (integrin subunit beta 3)
- GSTM1 (glutathione S-transferase mu 1)
- F2 (coagulation factor II, thrombin)
- NOTCH3 (notch receptor 3)
- NOS3 (nitric oxide synthase 3)
- LOC353007
- MT-ND1 (mitochondrially encoded NADH dehydrogenase 1)
- ACE (angiotensin I converting enzyme)
- EDN1 (endothelin 1)
- AGT (angiotensinogen)
- AGTR1 (angiotensin II receptor type 1)
- MTHFR (methylenetetrahydrofolate reductase)
- GSTT1 (glutathione S-transferase theta 1)
